Organism: Arabidopsis thaliana
Source: Plant Cistrome DAP-seq (O'Malley et al. 2016) (part 2 of 2)
Assay: DAP-seq on native, methylated leaf genomic DNA
Peaks: 14013
Target rule: peak summit from 1,000 bp upstream to 200 bp downstream of the gene start

Genes with a peak near their start, continued:
bHLH115, AT3G52170, ENODL16, AT1G27050, AT5G12910, AT4G36560, MIR834, AT3G24542, AT1G60750, AT5G39000, AT4G24204, AT5G52540, AT1G24360, AT1G71180, AT5G67430, AT4G27530, ATSERAT3;1, PYL10, AT5G16740, ORC6, LHT7, LFR, AT1G14450, AT2G39795, OTC,
OEP6, DGK5, AT4G08310, AT2G43760, AT1G77280, AT1G54120, RIBA2, AT3G52480, GS1, AT1G28720, ASP1, RBL1, AT3G54625, AT3G50230, AT3G09060, AT1G77030, AT3G13335, ADS4, AT5G14460, AT1G72160, AT1G05930, AT4G20770, AT1G47310, AT3G58020, AT3G17900,
AT1G14225, TKL, AT1G19710, UBC28, RAPTOR1, AT4G22940, AT1G79520, CAF2, FES1, SPHK1, AT1G24580, AT1G74150, AT5G55131, AT3G25011, AT2G45406, AT3G19430, AT1G80140, AT2G41760, AT5G58510, AT2G05920, AT4G23820, Hop2, AT2G47280, AT5G18180, AT1G47380,
AT1G29740, AT5G07890, WPP3, AT5G02280, AT1G42430, ASPGA1, AT4G28990, AT2G01920, AT5G44310, AT3G43120, AT5G08415, AT1G70080, FHL, AT2G18200, AT2G47690, AT4G13730, DGL, AT3G47380, APPB1, AT4G28020, PUB19, BSK10, RUS1, AT5G02370, AT4G28025,
TCP8, AT4G40050, AT4G32265, AT1G60230, ACBP5, AT5G64710, AT1G43910, AT4G29770, AT1G55030, AT3G54200, AGT2, AT1G14930, PARG2, AT4G25900, TPLATE, AT5G11550, AGL39, AT4G24090, AT2G36970, PAD3, AT2G43550, AT1G76954, FIP1, AT4G15260, AT5G65260,
AT3G22070, AT5G06110, AT2G45780, AT2G42310, HAP2, CUE1, VAMP711, CFM2, NPX1, ABCI12, AT3G07620, RFO1, TMN1, AT1G25400, AT2G33435, AT1G67400, AT5G25570, AT2G36090, AT1G33250, AT4G15820, AT5G19030, AT2G05812, AT2G33840, AT1G10310, AT2G45060,
KEA1, AT5G23405, SIP3, AT2G23370, SIRB, ZIP12, ERF10, SK21, AT2G20590, AT5G65840, AT1G12500, ACD11, MYB64, AT5G24500, SK13, AT3G57490, LCR4, RABA4a, AT2G01440, AT2G46930, AT3G25660, AT2G47530, AT5G55620, AT3G20820, AT5G20950,
TBL22, AT5G27860, NHL25, AT1G62820, AGD7, AT3G11640, AT2G03700, AT3G28810, OVA9, AT1G28680, AT1G13610, MRH2, XRCC2, COAD, AT5G51900, AT5G19300, AT5G47400, AT2G11623, AT1G15830, AT1G48570, AT3G42660, AT5G18800, AT1G21528, AT4G03410, AT3G47836,
SOL1, RD2, AT3G15111, CEN2, QSOX2, HB-1, CLPB3, AT3G45830, AT3G50370, AT3G50751, PDIL1-4, AT4G11270, PREP2, AT5G19070, CKB1, AT1G56060, VAMP712, AT1G57850, AT4G30760, MSRB5, AT1G27150, UGT78D3, PCR1, AT1G18440, HSP1,
PTAC3, MED6, AT5G10350, AT2G11522, AT2G40440, HB26, PRA1.B1, AT3G53140, AT5G03100, PMSR1, AT5G06220, AT2G43030, ESE1, AT2G16800, GEA6, AT2G25320, HIT1, AT1G20515, AT5G16960, AT1G12130, AT5G58530, PAD2, PSRP6, AT5G19050, PEX6,
ARF17, FLA13, AT5G28931, AT1G44780, AT4G25070, RST1, AT5G07340, TEL2, ORP1A, LCD, IAR4, EMB1687, AT5G46430, MAP65-5, AT5G63225, AT1G62490, AT1G66620, AT5G10410, CKX3, AT3G62370, AT5G27730, GPAT8, AT1G72120, AT4G03460, AT3G58140,
AT1G16500, AT1G28540, GRF8, AT4G20160, FH4, AT3G57320, AT5G02530, AT1G24610, LHCB2.2, PEX19-2, AT3G01430, KING1, STRS2, NAC027, AT3G01360, AT3G61930, AT2G34990, ERF71, AT2G01720, AT2G44660, AT4G10160, AT3G21755, AT1G70581, AT4G11300, CYP38,
AT1G11930, AT3G55080, BON2, AT5G39535, AT1G05210, AT1G68770, AT2G44310, YUC7, AT3G14740, AP1, BPM4, AT1G27470, AT3G41979, AT4G03100, SEN1, AT2G40765, AT5G07950, LYK4, AT1G30880, HMA5, AT1G66900, AT3G14172, AT1G63980, AT5G60000, AT1G27752,
AT3G07290, AT2G43770, AT3G53430, AT1G50980, PRP39, emb1473, AT4G38820, AT5G10910, AT1G74330, HSFB3, PGI1, AT4G17085, AT5G01170, CT-BMY, AT3G24030, NAC085, AT4G00040, PLAT1, AT1G13350, ABCI11, AT4G28780, AT1G29950, AT4G28690, AT4G38092, ATERDJ3A,
FAR6, NRPC1, ATS, AT2G16245, AT1G20065, AT2G16340, AT1G09157, EMB3143, AT5G19900, AIP3, AT5G55580, AT4G34690, AT1G09730, AT3G08790, CCD7, AT3G17998, AT4G25885, AT1G19470, AT5G04420, OTP87, RPB5E, AT5G45880, AT5G49280, AT4G15242, AT1G53325,
AT3G56870, SAP10, AT2G45620, AT3G09750, TOM40, ATIM, AT1G70380, AT1G15590, AT5G56670, AT1G07128, AT2G21960, AT1G11540, AT5G47090, AT4G36515, SGR9, AT5G01880, AT3G24860, GCL2, AT4G17453, KOM, AT2G25650, AT3G58440, RAP2.9, ALD1, OFP11,
AT5G22850, DCAF1, AT4G33370, ELO3, AT5G54090, AT1G16350, AT4G01410, RDM1, AT3G11960, FAS2, AT4G14225, DBE1, MYB25, AT1G19490, CPK17, AT4G10790, WAG1, AT3G59300, AT1G30130, RR10, AT1G61770, AT1G10390, AT5G48710, SLK3, PRORP3,
AT3G31430, AT3G45500, AT2G26840, FTRA1, AT3G26770, AT3G17890, AT1G57630, AT2G41342, AT3G30845, LOL2, AT5G17070, AT3G53690, CRF3, AT3G55600, LIF2, AT1G07070, AT4G12710, PCK2, AT4G14390, DI21, AT4G36945, ABCB3, CSP41A, AT1G53600, AT4G36770,
AT1G56180, AT5G22340, AT2G33705, AT5G52380, AT5G64320, MGT9, AT1G06050, AT1G14345, SIGC, GDI, FEZ, AT5G11980, CYP71A28, AT1G30800, SETH5, AT5G03990, AT4G28405, AT3G54750, AT4G39230, AT1G28760, PPa4, HMGB2, AT3G50430, AT1G10530, CMT2,
AT5G66755, SUVH3, AT2G41225, PUP14, GDU1, AT3G27050, PSBQA, LEJ2, AT1G54680, AT5G27440, AT4G39050, AT4G01040, LPP2, AT1G17850, AT5G40860, AT5G47920, AT1G63300, AT3G44950, AT3G05545, SYP42, AT1G32172, GTA2, AT2G22880, AT3G11600, ROPGEF5,
AT3G57700, TRM10, cPT1, AT1G61540, CPL2, GRF6, AT1G62422, AT2G39000, AT4G39700, SYP122, AT1G05960, LSU3, AT4G26120, CPN20, AT5G55600, AT3G10015, AT4G34840, AT3G19880, AT3G09410, AT1G77730, AT5G38212, FLU, AT1G13380, PYL13, HCF136,
AGP20, AT5G35640, AT5G54300, SPDS2, MIR162a, ADSS, AT4G16040, PLAT2, AT2G44060, AT1G21680, AT3G09550, PHB7, CRK7, RGP5, AT1G11572, AT4G24320, AT4G17080, AT1G06380, AT5G21378, AT2G45920, NRPB2, CARB, AT3G09360, AT1G23590, TRXF1,
HIT3, AT5G51300, AT3G51580, AT1G70150, AT3G54085, AT3G54910, AT2G23060, AT1G25360, AT2G16990, AT5G04610, TL29, TOM20-1, AT5G58030, AT1G66890, ftsh10, AT5G62080, ICK1, AT5G02615, AT5G17630, AT1G64142, MED22B, DHDPS1, TMN7, GLX1, AT2G34820,
AT1G03740, AT1G14686, AT2G31810, AT5G07090, AT5G44220, AT5G19960, AT5G05330, AT1G32690, AT4G32970, AT3G01340, UBC32, AT1G19130, AAT, CYP71A25, AGL93, AT2G36200, AT4G38030, AT4G38150, NUDT22, AT1G09920, GOX1, AT5G52090, AT2G18876, AT5G01780, AT3G15200,
AT3G13500, AT5G10700, AT3G56840, AT3G52790, AT2G10950, PAKRP1, AT2G47380, AT5G60840, AT4G18460, AT2G38710, EYE, ATK1, AT5G55460, AT5G11000, AT5G35631, AT4G17765, AT3G48237, AT5G55070, XCT, AT4G28460, AT2G36670, AT5G07152, AT1G05136, HSFB2A, AT3G29305,
ABCB12, AT3G02220, CNX5, AT1G15150, BSK9, AT4G15460, AT5G02220, CLL1, MAPKKK18, AT4G39795, PMSR2, AT3G29644, TERT, ELC, AT3G03370, IWS2, AT1G69587, AT1G54930, AT4G29490, NUDX26, PIN6, AT5G65660, AT1G44960, AT3G10526, CUC1,
QC, AT4G13710, AKR4C11, GA3OX4, AT4G09630, AT4G22290, AT5G43960, AT4G19440, ALDH3I1, HSD6, AT2G21220, AT3G22100, PP2-A15, AT5G16930, AT5G43140, RKD3, AT3G17720, emb1379, SYNC3, IMPA-7, alpha-ADR, MBD9, QKY, AT4G23930, AT1G65280,
AT4G21170, XTH24, AT3G43280, TLP2, MAML-4, ORA59, DRB4, AT3G61715, AT5G65445, AT4G31010, AT5G41760, AT5G17980, AT1G70750, AT3G49830, EPC1, AT4G36660, AT5G65990, AT4G09731, ATARCA, NOXY2, AT1G11710, AT4G27654, AT4G16630, WIN1, AT4G12220,
ENODL2, AT1G09176, AT3G26360, MKP2, AT5G61290, AT2G41178, AT3G42380, AT4G14695, AT4G14240, ACP4, AT3G03270, PRMT6, ATKDSA2, AT5G50890, AT5G01350, TRX-M4, LOH1, FLA8, DPE2, AT2G41020, ZPR3, IMD3, AT5G23610, AT1G54260, AT1G07870,
AT1G27480, AT2G46550, AT2G37000, AT1G05840, AT1G30890, AT1G03910, JAZ8, AT5G15060, OPT3, AT1G73320, NDP1, ATSUV3, NUDX25, SPL2, AT5G23480, AT3G11740, AT1G48440, AT4G01995, AT3G17152, STH, SIP1, AT2G17020, AT2G47340, AT5G64160, AT5G04710,
UBC25, CLE14, CLV1, NOL, MBD3, RTL2, AT1G65140, AT5G65440, RTFL15, AT4G26810, SHH2, AT5G24480, mtLPD1, AT5G09975, AT5G61610, AT1G35210, AT2G21780, AT1G15810, DDB2, NF-YC1, AT3G11470, TT12, AT4G03600, AT4G34290, AT5G10130,
AT2G39100, MS3, CXE13, AT2G31432, CDF1, Tic20-II, RPN8A, AT1G36942, AT2G18900, NTRC, AT5G61412, RPS15AD, AT3G62710, AT3G22980, IRT2, PUMP1, AT1G31870, AT2G30320, CIPK26, AT1G75200, TIL1, NTRA, AT5G24690, AT4G10630, AT2G34750,
AT1G71070, PGM, LBD11, TPR8, AT2G43460, AT4G38552, AT3G03341, AT1G80060, AT1G21990, PAP15, AT3G20430, AT2G01810, AT4G00342, ASA1, AT2G47960, AT5G65340, AHG2, AT5G60963, AT5G61490, SQS1, AT5G18630, AT3G60540, BBX13, ELF7, PRR7,
AT1G64500, AT1G17570, AT1G07920, AT1G07901, AT5G06810, TIC55-II, AT1G74929, SIP4, AT5G44230, NRPB4, AT1G16489, MK, PHT1;3, TIP2, AT4G11745, AT4G32960, AT4G08330, AT3G46570, ALF4, AT2G45161, AT1G79630, RR14, EDA8, AT1G78990, AT1G21500,
AT3G09030, SDH8, UBP21, ROPGEF4, LBD31, AT5G57370, MENG, AT4G24070, HGO, AT2G14288, AT5G26790, PRMT1A, AT3G41762, AT5G03030, OTP81, AT5G03980, AT5G47940, AT1G32420, AT1G26290, AT4G14730, EMB3113, AT1G79870, SCL5, AT4G27340, AT4G23500,
AT1G63570, OVA6, AT4G04925, MIR158a, AT5G20550, FRO3, AT2G17360, AT3G51980, LUL2, AT3G26930, AT3G06142, CIPK18, RABH1c, pde191, AT3G58196, AT1G62160, GAMMA-TIP, AT3G01435, AT1G10652, AT5G51195, QRT1, BIP3, AT3G46585, AT2G42920, AT5G35320,
AT5G64460, RPSAb, AT4G35730, EMB93, AT3G48020, AT1G12855, AT1G33415, FRL1, AT2G30780, UBC20, AT2G45590, AT3G24040, AT2G38430, AT2G27570, AT3G11405, AT3G13882, AT1G67785, MEF8, AT3G58600, SLG1, RECA1, AT5G63380, LBD20, AT5G11350, AT2G43540,
PGR3, AT4G19150, AT2G40760, LACS6, emb1513, ERF14, AT2G44255, AT1G78780, PUB24, AT2G43700, AT5G20060, GLDH, UMAMIT43-psi, AT1G78450, AIRP2, AT1G76200, AT5G19370, AT3G11560, AT2G41130, UGT71C3, AT1G01910, AT5G20660, AT5G09445, PUP10, AT4G14090,
AT5G44760, AT1G16840, NF-YB11, FEI1, AT4G29415, BLOS1, AT4G02820, AT1G69070, AT4G36750, AT1G69460, AT4G02725, AT5G45060, AT3G12470, MRL1, AT3G03130, AT2G44870, RECQL2, AT1G21960, EXL6, AT1G35420, RLP26, AT1G04810, AT5G17660, AT1G08160, CLE40,
AT3G31068, AT4G33730, AT5G56520, SPPL3, GH9B5, GRX4, AT4G10940, FRA1, AT3G11950, BARD1, NAM, PERK14, MTM2, AT3G23840, CRK39, AT3G02200, MEE12, bHLH11, AT1G73940, AT1G07310, CAM3, YLMG2, AT1G71280, AT3G60480, ZFP8,
EXO70D1, AT5G10710, NIC2, AT1G75210, AT5G08660, CRK3, UBP2, AT3G45310, FBX2, AT3G56920, AT3G62240, CAX7, AT3G27416, RBR1, AT4G40040, MRPL11, AT4G31530, AT5G42765, AT5G66470, BET10, AT5G25070, CRK26, SE, SEC15B, AT5G07225,
AT4G24030, AT3G55520, AT1G04770, AT1G19880, AT3G11460, AIP2, AT4G32390, UMAMIT44, AT2G29430, AT2G31410, EMB2219, AT3G12420, AT3G30705, AT1G50630, PRF3, ANN5, PSAH-1, U6-1, ATSRL1, AT2G24205, AGL30, HCC2, LSH5, AT3G25210, AT3G01630,
AT3G25855, AT3G29036, AT2G47720, AT4G28652, AT1G60420, AT5G38980, AT1G53785, AMSH3, AT3G18535, AT5G08500, AT1G51370, AT1G15970, AT1G11050, AT1G16445, GA2OX8, PIN1, AT2G04235, TBL32, AT5G21020, AT2G44640, AGO2, AT1G09590, AT4G30780, RAB7B, AT4G14260,
AT3G16010, CPK16, AT5G53070, AT3G07250, AT2G32415, AT1G35500, AT2G41231, AT4G33467, AT2G27480, AHG1, AT3G02060, AT5G43590, AT5G48530, RABE1e, MBD12, BLT, AT2G47150, NAC102, RPL3B, RER1, LBD4, AT1G64450, HA5, AT2G15610, RLP16,
EIF2 GAMMA, AT5G38820, AT4G36808, AT1G65130, AT3G06962, AT4G12240, LON3, PDIL5-1, ERL1, AT3G52960, AT5G09540, AT3G12385, SKIP6, AT5G02570, PR4, AT4G36370, AT3G11120, RMF, AT2G46320, TH1, AT5G58840, AT5G03400, PSBR, AT3G05746, AT1G01660,
MYB3R-3, THM1, CRT1, CYP77B1, AT4G10740, AT3G61100, AT5G52950, MEE32, CAD5, TBL45, ARIA, NFU4, CIPK9, NFD6, AT1G54215, AT1G71290, PHOS32, AT3G43110, AT3G25870, AT2G43300, emb2411, AT5G44540, AT4G09830, AT1G72110, AT2G41120,
AT4G14805, PAP21, AT3G58610, GIK, EMP1, AT3G24070, IAA32, OLEO2, VFB1, TRFL7, AT4G26860, AT1G80470, PDS1, RLK, AT1G80555, STE1, AR401, BGAL14, AT2G46308, AT1G03570, NAC032, AT3G56120, AT2G10340, AT5G41265, AT4G31430,
FAD5, AT3G17530, AT5G16220, GLCAK, AT2G44770, AT4G11450, AT5G16330, AT1G75335, AT3G08820, AT3G45820, ARL1, PRA1.H, UBA1A, AT5G67410, ICK5, AT3G04320, AT2G36510, AT5G46390, AT1G72790, RLP50, UTr7, XTH13, AT3G18190, SRO2, AT4G32340,
PERK11, AT2G42240, AT2G43560, AT3G20170, AT2G19750, MOP10, AT5G14150, FH19, AT5G25330, AT4G00893, AT4G22240, AT2G33855, AT4G27790, DEG2, AT3G19940, AT3G12370, AT5G16140, AT3G26130, AT3G08530, WRKY35, AT5G46380, AT1G11220, AT2G18930, AT3G57380, AT5G66567,
AT5G65000, DIN11, AT1G77040, AT1G27530, AT2G33180, AT2G33006, SAP, AT4G28005, RSW3, CRD1, AT2G43235, TGA1, AT5G05965, AT5G39240, NARA5, AT5G62370, HXK2, NAC050, AT5G66900, AT3G10680, MES6, AT5G42635, AGP23, AT2G38100, AT2G39530,
STT3A, LEW3, AT3G32036, AT4G33355, MDAR1, AT4G40065, AT3G19360, AAK6, BZIP25, RBL5, EIF4B1, AT3G19440, ABCI7, AT1G53780, FRS3, AT1G76840, ALKBH2, AT5G20670, AT3G12345, AT3G27120, AT3G10030, AT2G05410, AT4G14385, SQE2, NUDT7,
TPS7, TBL11, AT4G00530, AT3G48209, AT1G56540, AT5G04160, AT1G32660, AT2G25310, DIN4, AT5G60964, AT3G09480, AT1G16650, VPS35C, GIP1, AT5G66590, AT3G57210, RIC7, SRPK4, AT3G51890, AT5G04000, LPA3, HCA2, STV1, AT1G01471, AT2G36026,
AT5G54540, RPL9, SUB1, PIP1;5, AT1G02060, AT2G33845, TAF12, EXPA9, UTR1, LUL3, ABCB29, AT2G37585, AT5G61865, AT3G62950, ATBET12, AT2G20784, AT1G32530, AT5G17040, AT3G59470, AT1G76880, AT5G27330, AT4G31441, AT3G07340, AT3G45490, HSA32,
AT2G37362, AT1G12170, AT5G24350, RAD23A, PPa5, PMT2, GCH, GIF3, MSH4, RAS1, AT1G72810, AT1G48580, AT1G06030, AT4G29550, AT3G56740, AAE14, AT4G01000, AT1G69480, PDX2, RPT4A, AT3G48490, DHS2, AT3G23955, AT2G16510, AT5G55350,
BT1, MS5, AT2G01220, PDLP7, AT3G29310, COR413-PM2, AT3G07450, AT2G17442, ABCG8, MEE38, AT1G12030, AT3G14880, AT1G45110, UBC9, ISPF, AT5G62065, AT3G52390, AR781, AT5G53080, AT4G20690, AT3G57785, AT2G33550, AT3G03350, PA200, IAA10,
SULA, PIRL2, AT4G18692, AT4G04790, AT1G49170, AT4G26310, TRM82, 2-Cys Prx B, LAX3, SK20, TOM7-2, TSA1, AT1G74448, SYP132, AT3G52440, AT1G77093, AT1G73110, AT1G03650, AT4G14100, AT5G18790, APS3, AT5G24155, AT3G03790, DOG1, GCN2,
CNGC16, GGPS4, AT5G02811, AT5G55210, AT5G32470, AUG4, PYRB, LFY, AT4G11870, AT4G26870, AT5G16720, AT3G01085, WRKY22, AT1G69470, AT5G24460, AT4G23103, ZIP2, AT5G22190, AT5G04970, AT3G06160, FUT13, ARI3, PP2A-2, AT5G28040, AT5G11620,
AT3G48830, AGO3, AT1G17860, AT3G02645, ELF5A-1, AT5G48590, AT2G37870, CLO4, AT3G12170, AT5G11850, mtACP2, HY5, CYP71B36, AT4G39404, BSH, AT2G34150, NDPK2, AT3G52260, AT2G28460, AT3G46080, AT3G24068, STP7, AT3G09430, AT2G17280, AT5G61110,
AT1G08790, CDKC2, RHA3B, AT1G55152, SCO2, AT5G01760, AGC1.7, AT5G17500, ADS2, AT3G15520, AT1G72530, UGT72E2, AT2G01422, AT1G64140, AT1G19600, MST1, AT5G40660, AT5G62030, AT4G01860, AT4G39986, LOX1, TET13, SKB1, PGSIP8, PCME,
AT1G16260, AT3G49080, UBQ5, AT1G20530, DHS1, AT3G58660, AT4G22490, GATL5, AT4G05497, CSLE1, AT3G13840, AT5G17350, AT5G51220, AT4G14970, AT1G65720, XTH8, AT5G63000, SUMO2, AT2G25570, AT3G49490, AT3G05540, AT4G02760, ARLA1C, FDM3, AT2G45630,
SMO1-2, AT5G13720, AT4G14096, AT4G29548, AT1G21350, WRKY24, FIB2, SAMBA, AT2G44260, BCDH BETA1, AT1G74120, AT1G01830, AT1G18090, AT3G13440, AT1G17510, AT2G30560, LBD27, AT1G21160, GDU5, PERK3, AT5G10320, AT3G22510, AT1G09160, AT5G47030, ALIS1,
mMDH1, AT5G44660, EXO70H4, KAI2, AT3G55680, CRK20, AT3G42150, AGP7, QUA1, AT1G07820, AT5G26262, AT2G04230, AT1G55220, AT1G63850, CAT7, AT2G10450, RAB1C, AT5G60820, AT5G01670, AT5G67510, AT1G79075, AT1G06020, AT2G45530, ATH9, NUDT21,
VIK, AT5G52420, AAE7, AT5G55720, AT2G47540, FACE2, AT4G15940, MSL4, MIR172b, AT5G55060, AT5G03010, AT1G79890, PRPL11, PETE1, CYP78A6, GSH2, XID, AT4G13270, FLA10, AT4G14820, AT5G15510, AT3G22920, AT1G10330, AT5G62200, CAX4,
AT2G19572, APC7, AT4G08210, AT1G01940, AT2G44630, AT2G10608, EDA12, AT2G15440, AT5G42950, AT1G77600, AT1G02370, HSF3, GUN4, CYP97B3, RBP47B, AT1G53080, AT5G65495, AT1G74240, AT3G52860, BGLU46, AT5G45200, AT5G06210, FBS4, AT1G80130, EMB1241,
SNRK2.7, ARFD1A, MGT7, NHL8, BGAL17, AT3G22290, AT3G47070, SDN2, AT3G61010, AT3G10530, CDC6, RABH1a, AT5G36960, AT2G06002, AT5G08650, AT3G07850, MKK5, AT4G20290, TOM22-I, RABA2b, PDE331, AT5G03350, ATP3, AT1G42480, AT2G03660,
AT1G49650, UGT76E1, AT2G40020, AT5G20430, AT3G15260, VAB1, PMM, AT5G61340, MIRO2, LYK5, GLT1, AT3G45040, AT1G48450, PDC3, AT5G07570, AT1G05675, WRKY27, AT5G58750, AT1G74060, AT2G18920, AT3G47530, WOX10, CHX16, NAC070, CYP705A9,
AT3G60730, AT3G58760, AT2G43110, AT1G74545, AT1G18830, EXPA24, AT5G41850, AT3G52070, AT3G55690, PAL2, CLPP6, AT1G27590, RALFL22, PSRP2, RAP2.11, AT4G27270, FRS2, AT4G18690, AT4G25730, AT2G45820, ABA1, AT4G36050, AT1G03150, AT5G02950, AT1G22600,
AT1G55365, TPR16, AT3G46340, AT1G27135, AT2G01100, AT3G61810, AT5G63200, AT5G55855, AT3G19895, AT4G13550, AT3G15830, ADT6, ARO4, AT4G08960, AT1G18270, AT5G15853, AT2G23672, NF-YC13, SPP, C4H, LPLAT2, AT4G31340, AAP3, AT1G77405, MAN1,
EMB3101, Fes1C, AT4G34360, EXP3, AT3G15110, AT3G63020, ATPQ, AT3G60380, AT1G50380, AT5G60590, AT3G02900, ANT1, HSFA1E, SKdZeta, AT3G13700, smB, AT3G51210, AT5G22870, AT3G48800, AT2G20210, AT2G17030, SPS2, CPD, AT3G49190, AT5G16410,
AT1G22700, AT2G27720, AT4G21926, AT5G24340, emb2734, AT2G41160, AT1G08210, AT2G23070, AT1G27880, AT1G13030, AT1G14940, SDR5, ZCF61, AT3G02190, PP2-B11, AT4G36850, AT2G46662, TUB9, HAP6, HEN4, AT1G13040, AT4G21770, ATLIG4, AT2G38330, AT3G45880,
AT4G19900, AT5G27980, AT1G13370, AT3G19810, AT3G52460, PBD2, INDH, SEC5B, CPB, U1-70K, AT3G12730, SKS1, AT1G68238, AT4G11730, AT4G12230, AT3G11150, AT4G19390, AT2G26050, AT1G61353, AT5G01870, TRP1, AT1G08750, AT2G18410, AT2G17850, AT5G43245,
AT1G08845, AT1G19960, AT2G23348, CPK15, MVD1, QWRF9, AT1G80960, AT4G10030, AT4G31250, AT3G26920, AT5G42440, AT2G34580, AT1G53250, AT3G11810, AGP1, CRY3, AT1G08050, AT5G03660, PUP3, CHI, AT1G20310, AT3G17350, AT5G11230, AT1G63240, MGT5,
PME2, PLS, AT1G71370, AT4G30750, ASHR2, AT1G59710, DOR, AT4G25635, AT5G49500, CKA1, AT4G32105, UNE18, AT3G15180, AT1G04445, MYC3, NAC077, CIB1, AT4G26600, AT5G63230, AT2G24395, AT5G48040, AT4G29570, AT5G01320, AT3G23750, AT4G21240,
AT1G08592, AT4G34090, AT2G20920, mMDH2, AT1G61260, AT1G23220, AT4G17930, AT2G04100, RLP45, AT1G73550, UMAMIT9, MAP70-2, AT3G19500, AT1G18410, AT4G23680, AT5G23830, AT2G23940, AT5G18390, AT2G24410, AKR2, AT5G63690, AT1G65030, ATSAC1B, AT3G08920, NAP57,
AT1G55890, AT2G48130, AT4G00905, AT3G17770, AT1G33330, AAE18, COR15A, AT-IE, CYCB1;3, WRKY26, AT3G14260, AT4G18205, AT4G22470, AT4G31310, PEX11B, AT3G56891, NS1, AT1G02305, AT1G62790, AT1G01930, c-NAD-MDH1, SUVH6, AT2G34740, NAGS2, AT3G19990,
SOX, CYP98A9, EMB3105, MAP1B, SLOMO, PDE320, AT1G52510, AT2G21385, AT5G64540, AT5G01650, AT1G79420, PLA2-DELTA, PEX13, AT5G17000, AT2G37750, ADT2, AT2G45460, LSF1, AT1G23390, AT5G16210, AT3G03990, ARPC4, NRPB11, AT5G03460, AT1G17350,
DAU2, AT5G02060, HMGB5, AT3G10300, AT1G03515, AT3G01620, LARP1b, AT4G25300, AT1G11850, ICK3, RIN3, AT2G45300, PLIM2a, AT1G53290, IMD1, TCTP, AT2G47115, AT1G64800, AT1G36070, AT3G50835, AT1G71691, AT2G26160, AT1G70640, AT2G17650, AT3G47890,
AKR4C8, AT4G19920, AT3G08030, AT2G43120, AT1G79770, AT1G07985, DL1D, TET12, GRIK2, CINV1, AT3G10060, PUM13, PRF5, AT5G11310, AT1G72740, AT5G01950, AT1G31410, ATE2, AT1G33350, ENODL17, AT5G64640, AT5G57890, HMGB4, MTM1, AT2G15630,
AT1G80720, AT5G16285, BGAL16, MGP3, AT5G22460, RPS10, AT2G21690, AT5G09976, PGL34, GGPS6, ABIL1, AT4G35530, AT5G08720, PRMT3, AT5G16340, AT5G02090, AT2G42190, AT1G34041, DELTA-OAT, AT5G13920, AT1G08165, SIB2, AT3G58980, AT2G47680, PGIP1,
AT5G47460, AT3G50910, AT3G05990, AT2G44510, AT5G52070, AT4G25290, ATL63, AT3G18230, AT1G19140, AT1G17640, PQL3, AT5G14850, AT1G16480, AT1G33475, AT4G23540, AT1G64620, AT1G64510, DFO, AT1G71870, VSR6, AT4G35510, AT2G25250, AT3G61290, AT4G20760, AT2G17630,
AT2G33010, AT5G16286, AT4G23950, AT4G31360, CIL, AT3G06470, GPAT6, AT2G23118, AT2G34590, SVR1, TAF4, AT1G02405, RP2, AT4G17760, AT1G30250, AT2G35460, AT3G13277, AT4G27875, AT3G51265, AT5G63620, AT4G39930, AT2G39280, SKIP4, AT5G44450, AT5G55508,
AT5G18380, AT5G65205, E1 ALPHA, AT3G04732, WRKY28, PI-4KBETA2, CAX2, AT3G57470, AT5G26830, AT3G57370, AT5G43420, AT4G12060, AT4G07990, DER2.1, AOX1A, AT2G01060, ATXR5, AT2G34585, TOM5, AT2G44370, AT5G17160, WTF1, AT3G15251, AT5G28237, AT2G13422,
AT3G05741, MTR4, AT5G27400, CXE18, AT1G09580, AT1G52390, AT2G47850, AT5G19950, AT2G21290, AT3G04050, AT5G57760, AT2G03822, AT4G31830, SULTR4;2, AT5G24490, UBC37, AT1G01810, OHP, XIC, LGT9, AT5G53110, AT5G05240, AT1G15930, AT5G67610, AT4G36680,
AT1G47900, CLT1, AT4G25030, AT2G21760, AT5G51840, AT3G24506, AT5G01960, AT1G28280, AT4G25580, DEG9, AT5G26840, NDL1, AKN2, AT2G46290, AT2G39020, RPA2, CYSB, AT2G16190, AT2G37195, AT2G35880, AT2G35765, AT3G17130, AT4G15030, PGLCT, AT1G55265,
AT2G27830, NAKR3, AT3G56750, PIP5K3, AT4G19130, BEH4, APK2A, AT1G78400, AT1G48210, AT3G53830, TOM2B, AT1G67360, VPS45, ATPD, AT1G20110, ETFBETA, KOB1, AT2G35410, COP9, AT1G27520, RCY1, OVA5, FDM1, AT5G42120, KCR2,
AT1G16740, AT1G04945, AT1G03810, AT1G64470, AT2G47870, AT3G58250, AT5G61660, ARK2, AT1G32650, AT3G56470, AT2G33847, AT3G54060, EMB2453, AT2G34360, MCM5, MPK17, AT2G39540, TRM25, PNM1, AT5G39350, AT4G08867, AT5G03406, TUF, GRP19, UDG4,
FADA, AT1G50160, ACR11, AT3G63480, AT3G51570, NAC089, AT5G56050, PSK6, BT3, AT2G06000, PSKR2, XXT4, SOS5, AT4G39570, AT5G16420, NHX2, EMF2, CPK20, XXT3, CYP86A7, AT3G57790, EXO70F1, ABCG31, AT5G53895, SNF7.2,
AT4G39615, AT5G38990, AT2G35540, AT5G46730, DTX35, AT5G66562, AT3G09200, AT4G19400, AT1G16270, AT1G09995, AT2G24545, CTC1, AT4G13820, AT5G09655, SUS2, PHS1, PGPS2, FTRA2, AT4G33500, AT3G45030, NQR, GRP20, APX6, AT1G76250, Z-ISO,
AT5G55135, SRS2, AT1G32950, NF-YB12, AT4G03150, GDPD5, HLS1, AT5G25450, AtkdsA1, AGL75, BBX10, NTL8, AT5G20370, SR34b, AT4G33560, LIP2, AT5G25550, AT2G20362, ATL43, AT3G23460, CDC48C, AT5G04440, AT1G62420, AT1G48650, AT1G51570,
AT1G15330, AT5G51980, AT3G09580, VIP4, AT4G26542, AT1G72170, ERF11, AT1G15900, EMB2769, AT2G03667, AT4G01330, AT5G65900, AT1G55090, AT3G05250, AT5G14990, AT3G26010, AT5G08770, AT1G72855, AT4G25370, AT5G11720, AT2G40700, AT3G21400, AT4G16490, AT3G56540, DRT100,
AT1G78760, AT1G50450, AT5G05550, AT4G30880, AT5G26330, AT1G02710, AT4G28010, AT1G64572, AT5G14050, AT5G06970, AT1G53640, AT4G22640, TLP7, bZIP16, AT3G60960, AT1G26660, AT4G23330, AT2G44730, AT3G56350, AGD6, ATA27, AT5G55440, ATATH8, AT3G28230, AT2G42020,
AT5G40190, AT2G01020, AT1G14470, AT3G12870, AT1G34010, ABCI21, GSTF10, AT1G65070, GolS1, AT5G03600, ORC2, AT3G10750, FZL, TOR1, AT5G10900, AT2G11890, AT3G25715, AT3G15055, AT4G11790, RRP4, HB20, AT5G48110, SAD2, AT1G80320, AKINBETA1,
AT1G73340, AT5G66150, TAT3, AT1G11125, AT5G59770, GAMT2, AT3G61790

Regulon: ERF7 binding targets
Family: AP2EREBP
Product: ethylene response factor 7
GEO sample: GSM1925107
